GO0008028 monocarboxylic acid transmembrane transporter activity
Homo sapiens, miEAA, miRWalk GO mature

microRNAs (16):
hsa-miR-192-5p, hsa-miR-125b-5p, hsa-miR-98-5p, hsa-miR-23b-3p, hsa-miR-16-5p, hsa-miR-128-3p, hsa-miR-376a-5p, hsa-miR-320a-3p, hsa-miR-124-3p, hsa-miR-215-5p, hsa-miR-17-5p, hsa-miR-376a-3p, hsa-miR-484, hsa-miR-615-3p, hsa-miR-26b-5p, hsa-miR-335-5p
